# methylbenzethonium

Organism: Homo sapiens
Source: Harmonizome dataset CTD Gene-Chemical Interactions
Set type: chemical
Association: gene-chemical associations by manual literature curation
Measurement: association by literature curation

Genes (7):
CCL2, CCL3, CCL4, CCL5, CXCL8, IL6R, VEGFA

Link: http://ctdbase.org/detail.go?type=chem&acc=C005106
